Organism: Rattus norvegicus
Source: Rat Genome Database, Mammalian Phenotype annotations

Genes whose perturbation gives this phenotype (2):
- Ar (androgen receptor): PMID:24269497
- Crhr1 (corticotropin releasing hormone receptor 1): PMID:17550594

Phenotype: increased thigmotaxis
greater than average preference for staying at the perimeter walls of an open area or in an enclosed versus exposed area; may be used as an indicator of increased anxiety response
Identifier: MP:0002797
Parent terms: is a increased anxiety-related response
